Organism: Homo sapiens
Source: DisGeNET, curated associations
Class: Mental or Behavioral Dysfunction

Associated genes (17):
- HRH3 (histamine receptor H3): score 0.51; CTD; 1 papers
- APP (amyloid beta precursor protein): score 0.40; CTD; 1 papers
- CSF2 (colony stimulating factor 2): score 0.31; CTD; 1 papers
- IL6 (interleukin 6): score 0.31; CTD; 1 papers
- NGF (nerve growth factor): score 0.31; CTD; 2 papers
- SIGMAR1 (sigma receptor chaperone 1): score 0.31; CTD; 1 papers
- AVP (arginine vasopressin): score 0.30; CTD; 1 papers
- GNAI1 (G protein subunit alpha i1): score 0.30; CTD; 1 papers
- GNAI3 (G protein subunit alpha i3): score 0.30; CTD; 1 papers
- GRP (gastrin releasing peptide): score 0.30; CTD; 1 papers
- IL1A (interleukin 1 alpha): score 0.30; CTD; 1 papers
- IL2 (interleukin 2): score 0.30; CTD; 1 papers
- PDYN (prodynorphin): score 0.30; CTD; 1 papers
- POMC (proopiomelanocortin): score 0.30; CTD; 1 papers
- PREP (prolyl endopeptidase): score 0.30; CTD; 1 papers
- TAC1 (tachykinin precursor 1): score 0.30; CTD; 3 papers
- TRH (thyrotropin releasing hormone): score 0.30; CTD; 3 papers

Disease: Amnesia
UMLS: C0002622
